Gene set: regulation of cell fate commitment (GO:0010453)
Species: Drosophila melanogaster
Database: FlyEnrichr library GO Biological Process 2018
Set type: genes annotated to a Gene Ontology biological process

Genes (9):
- exd (extradenticle)
- mid (midline)
- lbe (ladybird early)
- salm (spalt major)
- H15 (H15)
- Ubx (Ultrabithorax)
- lbl (ladybird late)
- Dr (Drop)
- hth (homothorax)
